Organism: Mus musculus
Source: Gene Ontology annotations
Aspect: molecular function
Evidence codes: ISO sequence orthology

Genes annotated directly (1):
- Ifnar1 (interferon (alpha and beta) receptor 1): enables, ISO

GO term: JAK pathway signal transduction adaptor activity
The binding activity of a molecule that brings together two molecules of the JAK signal transduction pathway, permitting them to function in a coordinated way.
Identifier: GO:0008269
Parent terms: is a signaling adaptor activity
